Organism: Rattus norvegicus
Source: Gene Ontology annotations
Aspect: biological process
Evidence codes: ISO sequence orthology

Genes annotated directly (1):
- Atf2 (activating transcription factor 2): involved in, ISO

GO term: hypoglossal nucleus development
The process whose specific outcome is the progression of the hypoglossal nucleus over time, from its formation to the mature structure.
Identifier: GO:0021743
Parent terms: is a neural nucleus development; part of medulla oblongata development
